Set: MP_ABNORMAL_JUXTAGLOMERULAR_CELL_MORPHOLOGY
Species: Mus musculus
Database: MSigDB 2026.2.Mm, Mammalian Phenotype Ontology
Description: any structural anomaly of the specialized smooth muscle cells that synthesize, store, and secrete renin and are found in the wall of each afferent arteriole of a kidney glomerulus near its point of entry adjacent to a macula densa; J-G cells are distinguished by their granulated cytoplasm and play a critical role in the renin-angiotensin system and thus in renal autoregulation
Exact source: MP:0011300

Members (6):
Nr3c2 Agtr1a Bdkrb2 Clcnkb Wt1 Ren1
